Organism: Homo sapiens
Source: Gene Ontology annotations
Aspect: biological process
Evidence codes: IDA direct assay; IEA electronic annotation

Genes annotated directly (1):
- SLC39A8 (solute carrier family 39 member 8): involved in, IDA PMID:22898811; IEA

Further genes annotated to more specific terms (1):
CYBRD1

GO term: iron ion import across plasma membrane
The directed movement of iron ions from outside of a cell, across the plasma membrane and into the cytosol.
Identifier: GO:0098711
Synonyms: iron ion import into cell
Parent terms: is a iron import into cell; is a iron ion transmembrane transport; is a inorganic cation import across plasma membrane
Child terms with annotated genes: reductive iron assimilation (1)
